# female gamete generation (GO:0007292)

Organism: Mus musculus
Source: miEAA, GO Annotations indirect mature

microRNAs (16):
mmu-miR-1195 mmu-miR-298-5p mmu-miR-3100-3p mmu-miR-342-3p mmu-miR-377-3p mmu-miR-466f-3p mmu-miR-466f-5p mmu-miR-466q mmu-miR-467f mmu-miR-5135 mmu-miR-542-3p mmu-miR-669c-3p mmu-miR-672-3p mmu-miR-704 mmu-miR-709 mmu-miR-759
